Nfe2l1 (nuclear factor, erythroid derived 2,-like 1)
Mus musculus, DoRothEA

Confidence scale: A (highest, curated) to E (lowest, predicted from motifs or co-expression)

Confidence C, positive mode of regulation (29):
Adcy9, Ano10, Arhgap6, Bcas3, Bmal1, Cald1, Cpq, Dennd1a, Dlgap1, Exoc6b, Foxk1, Gnal, Irag1, Kif13a, Parn, Parva, Popdc3, Rtn4, Setd5, Sorbs1, Sort1, Sqstm1, Tbc1d5, Tead1, Tmem245,
Tns1, Txnrd1, Ube2h, Zfat
